microRNA set: GO0005499 vitamin d binding
Species: Homo sapiens
Database: miEAA, miRWalk GO mature

microRNAs (6):
- hsa-let-7a-5p
- hsa-miR-1-3p
- hsa-miR-124-3p
- hsa-miR-125b-5p
- hsa-miR-27b-3p
- hsa-miR-335-5p
